EXOC3L2 (Homo sapiens): relations recorded in MSigDB transcription factor motif sets

EXOC3L2 has its expression controlled by LMO2; ZEB1.